proximal neuron projection (GO:1990769)
Rattus norvegicus, miEAA, GO Annotations indirect mature

microRNAs (1):
rno-miR-26a-5p
